# L-2-hydroxyglutaric aciduria

Organism: Homo sapiens
Source: Human Phenotype Ontology gene annotations

An increase in the level of L-2-hydroxyglutaric acid in the urine.

Genes with this phenotype in their diseases (2):
- L2HGDH (L-2-hydroxyglutarate dehydrogenase): L-2-hydroxyglutaric aciduria (OMIM:236792, 5/5)
- SLC25A1 (solute carrier family 25 member 1): D,L-2-hydroxyglutaric aciduria (OMIM:615182, 12/12)

Identifier: HP:0040144
Parent terms: is a 2-hydroxyglutarate aciduria
